Relations of Homo sapiens GPR3 in curated interaction databases, through Pathway Commons

GPR3 interacts with ACTB (BioGRID) [PMID 33961781]; APOD (IntAct/BioGRID) [PMID 28514442, 33961781]; APP (IntAct) [PMID 24069330]; ARRB1 (IntAct) [PMID 24069330]; ARRB2 (IntAct) [PMID 24069330]; BRCA1 (BioGRID) [PMID 33212987]; DMWD (IntAct/BioGRID) [PMID 26186194, 28514442, 33961781]; ELAVL1 (BioGRID) [PMID 19322201]; EYA2 (IntAct) [PMID 24069330]; GNPAT (IntAct/BioGRID) [PMID 21988832]; RXYLT1 (IntAct/BioGRID) [PMID 21988832]; SAMM50 (BioGRID) [PMID 33961781]; TNFRSF10B (BioGRID) [PMID 33961781]; ZNF593 (IntAct/BioGRID) [PMID 21988832].